Phenotype: Circulating nucleated red blood cells
Species: Homo sapiens
Database: Human Phenotype Ontology gene annotations
Description: The presence of nucleated red blood cells in the peripheral blood circulation.
Identifier: HP:0033281
Parent terms: is a Abnormal erythrocyte morphology

Genes with this phenotype in their diseases (2):
- KLF1 (KLF transcription factor 1): anemia, congenital dyserythropoietic, type IVa (OMIM:613673, 3/4); congenital dyserythropoietic anemia type IVb (OMIM:620969, 2/2)
- RBSN (rabenosyn, RAB effector): congenital myelofibrosis with anemia, neutropenia, developmental delay, and ocular abnormalities (OMIM:620939, 3/3)
